microRNA set: negative regulation of serotonin uptake
Species: Homo sapiens
Database: miEAA, miRPathDB GO Biological process mature

microRNAs (1):
- hsa-miR-146a-5p
